Pathway: 3-Methylglutaconic Aciduria Type IV
Species: Rattus norvegicus
Database: SMPDB, Enrichment Map gene sets
Identifier: SMP0000141
Note: members projected from human orthologs

Genes (26):
Abat, Acaa2, Acadm, Acads, Acadsb, Acat1, Aldh2, Aldh6a1, Aox1, Auh, Bcat1, Bckdha, Bckdhb, Dbt, Dld, Echs1, Hibadh, Hibch, Hmgcl, Hmgcs2, Hsd17b10, Ivd, Mccc1, Mccc2, Oxct1,
Pccb
